negative regulation of circadian sleep/wake cycle, sleep (GO:0042321)
Rattus norvegicus, miEAA, GO Annotations indirect mature

microRNAs (3):
- rno-miR-290
- rno-miR-342-3p
- rno-miR-150-5p
